complex cortical dysplasia with other brain malformations 13
Homo sapiens, Alliance of Genome Resources disease annotations

A complex cortical dysplasia with other brain malformations characterized by global developmental delay with impaired intellectual development that has material basis in heterozygous mutation in the DYNC1H1 gene on chromosome 14q32.31.

Identifier: DOID:0070043
Synonyms: autosomal dominant intellectual developmental disorder 13; autosomal dominant mental retardation 13; autosomal dominant mental retardation 13, with neuronal migration defects; autosomal dominant mental retardation with neuronal migration defects; autosomal dominant non-syndromic intellectual disability 13; CDCBM13
Parent terms: is a autosomal dominant disease; is a complex cortical dysplasia with other brain malformations
Evidence codes: IAGP association of genotype and phenotype

Associated genes (1):
- DYNC1H1 (dynein cytoplasmic 1 heavy chain 1): implicated, IAGP
